# cfa-miR-8908a-3p

Organism: Canis lupus familiaris
Source: miRDB v6.0
Method: targets predicted by MirTarget, scored from 50 to 100; a score above 80 is most likely real

Predicted targets, score 80 to 90 (46):
YIPF1, UBE2K, ZNF248, TLNRD1, SCAI, LAP3, POMK, ATP2B1, MTF1, DSC2, ARHGAP12, RNFT1, PYGL, LHX9, PRKAR2A, IGSF11, STAMBP, SEC24D, LOC489911, GOLGA7, QSER1, ASB7, SLITRK3, CCNG1, EIF4E,
CDKN2C, METTL5, SH3BP5, PURA, ENOSF1, TRPC1, TRPM8, IER3, UIMC1, SGO2, BMP2K, LMX1A, ZNF148, CCDC136, OR52H9, TRIM16, EIF3A, TSHZ3, MCM4, PROKR2, CALCOCO2

Predicted targets, score 90 to 100 (17):
- ATG3 (autophagy related 3)
- BCOR (BCL6 corepressor)
- GCSAM (germinal center associated signaling and motility)
- GTSF1 (gametocyte specific factor 1)
- HSD17B11 (hydroxysteroid 17-beta dehydrogenase 11)
- KIFBP (kinesin family binding protein)
- LRRTM2 (leucine rich repeat transmembrane neuronal 2)
- MAPK8 (mitogen-activated protein kinase 8)
- OSBPL6 (oxysterol binding protein like 6)
- SDHA (succinate dehydrogenase complex flavoprotein subunit A)
- SETD3 (SET domain containing 3, actin N3(tau)-histidine methyltransferase)
- SLC4A10 (solute carrier family 4 member 10)
- SMC3 (structural maintenance of chromosomes 3)
- TMEM117 (transmembrane protein 117)
- USP32 (ubiquitin specific peptidase 32)
- VPS50 (VPS50 subunit of EARP/GARPII complex)
- ZNF582 (zinc finger protein 582)

Transcript models since retired from RefSeq, score 80 or more (67):
XM_003433309, XM_003433561, XM_005615681, XM_005617273, XM_005617274, XM_005618774, XM_005618776, XM_005619233, XM_005620273, XM_005621307, XM_005621308, XM_005621516, XM_005621517, XM_005621518, XM_005621519, XM_005624310, XM_005624621, XM_005628821, XM_005628822, XM_005629782, XM_005629783, XM_005631139, XM_005631964, XM_005635257, XM_005636733,
XM_005636734, XM_005636735, XM_005637877, XM_005639516, XM_005639519, XM_005639587, XM_005639881, XM_005639883, XM_005641248, XM_005641249, XM_005642366, XM_014108571, XM_014108899, XM_014109056, XM_014110269, XM_014110270, XM_014110417, XM_014111760, XM_014112018, XM_014112715, XM_014112788, XM_014112996, XM_014113481, XM_014114602, XM_014114603,
XM_014114604, XM_014114998, XM_014115487, XM_014116447, XM_014117068, XM_014119135, XM_014119796, XM_014120569, XM_014120713, XM_014121409, XM_014121410, XM_537997, XM_545140, XM_547974, XM_843150, XM_853830, XM_857973
